Disease: Alazami-Yuan Syndrome
Species: Rattus norvegicus
Database: Rat Genome Database disease ontology annotations
Identifier: DOID:9004446
Synonyms: ALYUS; TAF6-RELATED CONDITION
Parent terms: is a intellectual disability; is a cryptorchidism; is a syndrome; is a strabismus; is a Muscle Hypotonia; is a Psychomotor Disorders; is a Craniofacial Abnormalities
Evidence codes: ISO sequence orthology

Genes annotated directly (1):
- Taf6 (TATA-box binding protein associated factor 6): ISO from OMIM; ISO from ClinVar PMID:11295558
